WDR12
Homo sapiens, Harmonizome dataset Pathway Commons Protein-Protein Interactions

WD repeat domain 12. This gene encodes a member of the WD repeat protein family. WD repeats are minimally conserved regions of approximately 40 amino acids typically bracketed by gly-his and trp-asp (GH-WD), which may facilitate formation of heterotrimeric or multiprotein complexes. Members of this family are involved in a variety of cellular processes, including cell cycle progression, signal transduction, apoptosis, and gene regulation. This protein is highly similar to the mouse WD repeat domain 12 protein at the amino acid level. The protein encoded by this gene is a component of a nucleolar protein complex that affects maturation of the large ribosomal subunit.[provided by RefSeq, Dec 2008] (NCBI Entrez Gene Database, 55759)

Link: http://www.ncbi.nlm.nih.gov/gene/55759
Set type: interacting protein
Association: protein-protein associations from low-throughput or high-throughput protein-protein interaction data
Measurement: association by data aggregation

Genes (39):
- VPS37B (VPS37B subunit of ESCRT-I)
- PPP2CB (protein phosphatase 2 catalytic subunit beta)
- RNF2 (ring finger protein 2)
- GRK5 (G protein-coupled receptor kinase 5)
- UBE2Z (ubiquitin conjugating enzyme E2 Z)
- SIRT7 (sirtuin 7)
- HNF1A (HNF1 homeobox A)
- HNF4A (hepatocyte nuclear factor 4 alpha)
- INPP1 (inositol polyphosphate-1-phosphatase)
- SUMO2 (small ubiquitin like modifier 2)
- UBC (ubiquitin C)
- TSG101 (tumor susceptibility 101)
- TBCD (tubulin folding cofactor D)
- TSN (translin)
- SRSF5 (serine and arginine rich splicing factor 5)
- VPS25 (vacuolar protein sorting 25 homolog)
- RPUSD2 (RNA pseudouridine synthase domain containing 2)
- PPP3CB (protein phosphatase 3 catalytic subunit beta)
- WDR5 (WD repeat domain 5)
- VPS29 (VPS29 retromer complex component)
- DDX6 (DEAD-box helicase 6)
- USP14 (ubiquitin specific peptidase 14)
- NOTCH1 (notch receptor 1)
- ONECUT1 (one cut homeobox 1)
- TBC1D13 (TBC1 domain family member 13)
- TOMM34 (translocase of outer mitochondrial membrane 34)
- XPO1 (exportin 1)
- TOM1 (target of myb1 membrane trafficking protein)
- SUGT1 (SGT1 assembly cochaperone of MIS12 kinetochore complex)
- H1-2 (H1.2 linker histone, cluster member)
- SNF8 (SNF8 subunit of ESCRT-II)
- VPS36 (vacuolar protein sorting 36 homolog)
- VAT1 (vesicle amine transport 1)
- DNAAF10 (dynein axonemal assembly factor 10)
- SEPHS1 (selenophosphate synthetase 1)
- BOP1 (BOP1 ribosomal biogenesis factor)
- PES1 (pescadillo ribosomal biogenesis factor 1)
- BMI1 (BMI1 proto-oncogene, polycomb ring finger)
- ACBD3 (acyl-CoA binding domain containing 3)
